Organism: Homo sapiens
Source: miEAA, miRTarBase mature

microRNAs (15):
hsa-miR-100-5p, hsa-miR-133a-3p, hsa-miR-155-5p, hsa-miR-181a-5p, hsa-miR-197-3p, hsa-miR-26a-5p, hsa-miR-330-5p, hsa-miR-34a-5p, hsa-miR-4716-5p, hsa-miR-484, hsa-miR-6843-3p, hsa-miR-6848-3p, hsa-miR-93-3p, hsa-miR-941, hsa-miR-99a-5p

microRNA set: UBA2
